# Antigen-presenting cell, Kidney

Organism: Homo sapiens
Source: CellMarker 2.0
Tissue: Kidney
Condition: normal

Marker genes (6):
- FCER1A (Fc epsilon receptor Ia): experiment (PMID 34687145)
- MS4A7 (membrane spanning 4-domains A7): experiment (PMID 34795664)
- PTPRC (protein tyrosine phosphatase receptor type C): experiment (PMID 34795664)
- HLA-DPB1 (major histocompatibility complex, class II, DP beta 1): experiment (PMID 34687145)
- HLA-DRB1 (major histocompatibility complex, class II, DR beta 1): experiment (PMID 34687145)
- HLA-DRA (major histocompatibility complex, class II, DR alpha): experiment (PMID 34795664)

Cell Ontology: CL:0000145
Papers: Multiplexed droplet single-cell sequencing (Mux-Seq) of normal and transplant kidney. American journal of transplantation : official journal of the American Society of 2021 (PMID 34687145) | Integrative Omics Analysis Unravels Microvascular Inflammation-Related Pathways in Kidney Allograft Biopsies. Frontiers in immunology 2021 (PMID 34795664)
